# N6-methyl-(d)ATP hydrolase activity

Organism: Rattus norvegicus
Source: Gene Ontology annotations
Aspect: molecular function
Evidence codes: EXP inferred from experiment; IEA electronic annotation; ISO sequence orthology; ISS sequence or structural similarity

Catalysis of the reaction N6-methyl-(d)ATP + H2O = N6-methyl-(d)AMP + diphosphate + H+.

Genes annotated directly (1):
- Nudt1 (nudix hydrolase 1): enables, EXP PMID:32144205; ISS; IEA; ISO

Identifier: GO:0106431
Parent terms: is a hydrolase activity, acting on acid anhydrides, in phosphorus-containing anhydrides
